Relations of Homo sapiens DARS1 in MSigDB transcription factor motif sets, through Pathway Commons

DARS1 has its expression controlled by CDX2; LEF1; MAZ; MEIS1; MYOD1; NR1H4; SP1; STAT5A; TAL1; TCF3; TCF4.